Organism: Mus musculus
Source: Gene Ontology annotations
Aspect: biological process
Evidence codes: IBA biological aspect of ancestor; IDA direct assay; IEA electronic annotation; IGI genetic interaction; IMP mutant phenotype; ISO sequence orthology; ISS sequence or structural similarity; TAS traceable author statement

Genes annotated directly (81):
- Mydgf (myeloid derived growth factor): involved in, IDA PMID:25581518; IBA; IEA; ISO
- Gata4 (GATA binding protein 4): involved in, IDA PMID:17975667
- Emilin1 (elastin microfibril interfacer 1): involved in, IDA PMID:25056700; IBA
- Sema5a (sema domain, seven thrombospondin repeats (type 1 and type 1-like), transmembrane domain (TM) and short cytoplasmic domain, (semaphorin) 5A): involved in, IDA PMID:19850054
- C3 (complement component 3): involved in, IMP PMID:15611275; IMP PMID:16452172
- Hc (hemolytic complement): involved in, IMP PMID:16452172
- C5ar1 (complement component 5a receptor 1): involved in, IMP PMID:16452172
- Prkcb (protein kinase C, beta): involved in, IMP PMID:11805327
- Cela1 (chymotrypsin-like elastase family, member 1): acts upstream of or within, IDA PMID:24793170
- Mir27a (microRNA 27a): acts upstream of or within, IMP PMID:21536891
- Ptpn6 (protein tyrosine phosphatase, non-receptor type 6): acts upstream of or within, ISO
- Ccl11 (C-C motif chemokine ligand 11): involved in, IMP PMID:19525930
- Epha1 (Eph receptor A1): involved in, ISS; ISO; IEA
- Mir23a (microRNA 23a): acts upstream of or within, IMP PMID:21536891
- Emc10 (ER membrane protein complex subunit 10): involved in, IMP PMID:28931551; ISO
- Serpine1 (serine (or cysteine) peptidase inhibitor, clade E, member 1): acts upstream of or within, IMP (positively regulates angiogenesis) PMID:21119013 | involved in, IMP PMID:18835034; ISO
- Mir27b (microRNA 27b): acts upstream of or within, IMP PMID:21536891
- C6 (complement component 6): involved in, IMP PMID:15611275
- Runx1 (runt related transcription factor 1): involved in, IMP PMID:10943840
- Hmga2 (high mobility group AT-hook 2): involved in, IMP PMID:23072816
- Lrg1 (leucine-rich alpha-2-glycoprotein 1): acts upstream of, ISO | acts upstream of or within, IDA PMID:23868260; IGI with Acvrl1 PMID:23868260; IGI with Eng PMID:23868260; IGI with Tgfbr2 PMID:23868260; 1 more | involved in, ISO
- Stat3 (signal transducer and activator of transcription 3): involved in, IDA (occurs in cardiac blood vessel endothelial cell) PMID:26505789
- Psg22 (pregnancy-specific beta-1-glycoprotein 22): acts upstream of or within, IDA PMID:22423048
- Ptk2b (PTK2 protein tyrosine kinase 2 beta): involved in, IMP PMID:17698736
- Vash2 (vasohibin 2): acts upstream of or within, IMP PMID:19204325; ISO PMID:19204325
- Tie1 (tyrosine kinase with immunoglobulin-like and EGF-like domains 1): involved in, IBA
- Nodal (nodal growth differentiation factor): involved in, IMP PMID:21116837; IEA; ISO
- Emp2 (epithelial membrane protein 2): involved in, IMP PMID:28295343
- Rhob (ras homolog family member B): involved in, IMP PMID:14597666
- Tgfbr2 (transforming growth factor, beta receptor II): acts upstream of or within, IGI with Lrg1 PMID:23868260
- Nos3 (nitric oxide synthase 3, endothelial cell): involved in, IMP PMID:9616228; IEA; ISO
- Cx3cl1 (C-X3-C motif chemokine ligand 1): acts upstream of or within, IMP PMID:17971299
- Chrna7 (cholinergic receptor, nicotinic, alpha polypeptide 7): involved in, IEA
- Il1b (interleukin 1 beta): involved in, IMP PMID:12598651; IEA; ISO
- Notch4 (notch 4): acts upstream of or within, IMP PMID:24667410
- Gata2 (GATA binding protein 2): acts upstream of or within, IMP (positively regulates angiogenesis) PMID:9043071; ISO | involved in, IBA; ISO
- Nrp1 (neuropilin 1): involved in, IMP (occurs in retina) PMID:24863063
- Eng (endoglin): acts upstream of or within, IGI with Lrg1 PMID:23868260 | involved in, TAS PMID:20406889
- Ccbe1 (collagen and calcium binding EGF domains 1): involved in, IDA PMID:24552833
- Acvrl1 (activin A receptor, type II-like 1): acts upstream of or within, IGI with Lrg1 PMID:23868260
- Grn (granulin): involved in, IDA PMID:12524533
- Ccr3 (C-C motif chemokine receptor 3): involved in, IMP PMID:19525930; IEA; ISO
- Thbs1 (thrombospondin 1): acts upstream of or within, ISO | involved in, ISO
- Pdcl3 (phosducin-like 3): acts upstream of or within, ISO
- Vegfa (vascular endothelial growth factor A): acts upstream of or within, IDA PMID:20133819 | involved in, ISS; ISO; IEA
- Prkca (protein kinase C, alpha): involved in, ISS; ISO
- Ccl24 (C-C motif chemokine ligand 24): involved in, IMP PMID:19525930
- Rapgef3 (Rap guanine nucleotide exchange factor (GEF) 3): involved in, ISS; IBA; IEA; ISO
- C3ar1 (complement component 3a receptor 1): involved in, IMP PMID:16452172
- Mir24-1 (microRNA 24-1): acts upstream of or within, IMP PMID:21536891
- Nr2e1 (nuclear receptor subfamily 2, group E, member 1): acts upstream of or within, IMP (positively regulates angiogenesis) PMID:16424942
- Gdf2 (growth differentiation factor 2): involved in, IDA PMID:20406889; IEA; ISO
- Emilin2 (elastin microfibril interfacer 2): involved in, IBA; IEA; ISO
- Tlr3 (toll-like receptor 3): involved in, IGI with RNAcentral:URS00001F1DA8_10090 PMID:26934179
- Pdpk1 (3-phosphoinositide dependent protein kinase 1): involved in, IEA
- Il1a (interleukin 1 alpha): involved in, IMP PMID:12598651
- Pxn (paxillin): involved in, IMP (part of neuropilin signaling pathway; occurs in retina; part of integrin-mediated signaling pathway) PMID:24863063
- Apela (apelin receptor early endogenous ligand): involved in, ISS; ISO
- Prl2c2 (prolactin family 2, subfamily c, member 2): acts upstream of or within, IDA PMID:7527157
- Cd36 (CD36 molecule): acts upstream of or within, ISO
- Vegfc (vascular endothelial growth factor C): involved in, IDA PMID:24552833
- Sash1 (SAM and SH3 domain containing 1): acts upstream of or within, ISO PMID:23776175
- Akt3 (Akt serine/threonine kinase 3): involved in, IMP PMID:28254819
- Adm2 (adrenomedullin 2): acts upstream of or within, ISO PMID:19555761
- Tek (TEK receptor tyrosine kinase): involved in, ISS; IBA; ISO
- Grem1 (gremlin 1, DAN family BMP antagonist): involved in, IMP PMID:17077323; ISO
- Cyp1b1 (cytochrome P450, family 1, subfamily b, polypeptide 1): involved in, IMP PMID:20032512
- Pik3cd (phosphatidylinositol-4,5-bisphosphate 3-kinase catalytic subunit delta): involved in, IMP (occurs in retinal blood vessel endothelial cell) PMID:31915155
- Kdr (kinase insert domain protein receptor): involved in, IDA PMID:20406889; IBA; ISO; IEA
- Wnk1 (WNK lysine deficient protein kinase 1): involved in, IMP PMID:19644017; IEA; ISO
- Nras (Nras proto-oncogene, GTPase): involved in, IMP PMID:23619365
- Mir23b (microRNA 23b): acts upstream of or within, IMP PMID:21536891
- Isl1 (ISL1 transcription factor, LIM/homeodomain): involved in, IMP PMID:22727192
- Mir24-2 (microRNA 24-2): acts upstream of or within, IMP PMID:21536891
- Erap1 (endoplasmic reticulum aminopeptidase 1): acts upstream of or within, IMP PMID:11964289
- Ramp2 (receptor (calcitonin) activity modifying protein 2): involved in, IMP PMID:18097473
- Sfrp2 (secreted frizzled-related protein 2): involved in, IDA PMID:19458075
- Adm (adrenomedullin): involved in, IMP PMID:18097473
- Cxcr3 (C-X-C motif chemokine receptor 3): involved in, ISS; ISO
- Rtn4 (reticulon 4): involved in, IMP PMID:19805174
- Fgf2 (fibroblast growth factor 2): acts upstream of or within, IGI with Cav1 PMID:12759260; IDA PMID:14702107; IDA PMID:14998491; IDA PMID:16648142; 2 more | involved in, ISS; IEA; ISO

Genes annotated directly: involved in, ISS; IEA; ISO (17):
Prkd2, Btg1, Chi3l1, Ecm1, Ptgis, Cd34, Aggf1, Fgf1, Prkd1, Angptl3, Aplnr, Pdcd6, Hyal1, Pik3r6, Aqp1, Rras, Zc3h12a

Genes annotated directly: involved in, IEA; ISO (22):
- Jup (junction plakoglobin)
- Brca1 (breast cancer 1, early onset)
- Pak4 (p21 (RAC1) activated kinase 4)
- Wnt5a (WNT family member 5A)
- Sirt1 (sirtuin 1)
- Gata6 (GATA binding protein 6)
- Itgb1 (integrin beta 1 (fibronectin receptor beta))
- Hspb6 (heat shock protein family B (small) member 6)
- Ago2 (argonaute RISC catalytic subunit 2)
- Fgf18 (fibroblast growth factor 18)
- Cdh5 (cadherin 5)
- Sphk1 (sphingosine kinase 1)
- Anxa3 (annexin A3)
- Mtdh (metadherin)
- Angpt4 (angiopoietin 4)
- Itgb8 (integrin beta 8)
- Gab1 (growth factor receptor bound protein 2-associated protein 1)
- Hspb1 (heat shock protein family B (small) member 1)
- Hipk2 (homeodomain interacting protein kinase 2)
- Itgax (integrin alpha X)
- Cd40 (CD40 antigen)
- Hif1a (hypoxia inducible factor 1, alpha subunit)

Genes annotated directly: involved in, ISO (30):
Ninj1 Ccl5 Ets1 Pgf Xbp1 Igf2 Cx3cr1 Mmp9 Stim1 Smoc2 Cma1 Adam12 Uts2r Cysltr2 Hk2 Add1 Lgals3 Plcg1 Sp1 Tnfrsf1a Sbp Hpse F3 Wars2 Cxcr2
Sbpl Itgb2 Hgf Flt1 Ntrk1

Genes annotated directly: involved in, ISO; IEA (12):
Agtr1a Angpt2 Camp Cybb Cysltr1 Ddah1 Hmox1 Itgb3 Nfe2l2 Tbxa2r Tert Uts2

Complexes and other annotated entities (1):
- EMILIN-1 complex: involved in, IDA PMID:25056700

Further genes annotated to more specific terms (30):
Foxc2, Jmjd8, Bmper, Tjp1, Jcad, Ctnnb1, Fut1, Ghsr, Mdk, Slc39a12, Fut2b, Jak1, Tgm2, Klf4, Ghrl, Abl1, Tnn, S100a1, Dll1, Dsg2, Vegfb, Sirt6, Clic3, Cxcr4, Shh,
Hmgb1, Itga5, Il10, Smad1, Pkm

GO term: positive regulation of angiogenesis
Any process that activates or increases angiogenesis.
Identifier: GO:0045766
Synonyms: up regulation of angiogenesis; up-regulation of angiogenesis; upregulation of angiogenesis
Parent terms: is a regulation of angiogenesis; is a positive regulation of vasculature development
Regulates: positively regulates angiogenesis
Child terms with annotated genes: positive regulation of vascular wound healing (6); positive regulation of sprouting angiogenesis (28); positive regulation of blood vessel branching (6)
